Organism: Homo sapiens
Source: ChEA3 tissue library, ovary
Content: genes co-expressed with the factor in samples of this tissue

Co-expressed genes (300):
TCAF1P1, STAB1, FBRSL1, MPEG1, KDM4B, FAM180B, DGKA, LRP1, CRTC3, VASH1, BMF, RORA, TAC4, APLNR, TMEM127, MAN2B2, RAMP3, MAU2, MEF2C, RP1-283E3.4, RP1-37E16.12, FOXO3B, HERC2, STAT5A, PGAP6,
MYO15B, ZCCHC14, FHIP1B, FAM53B, NRROS, CD72, MTCL2, SEPTIN6, PDGFRB, TMEM94, MYO9B, CPAMD8, DNM1P47, RP11-1212A22.1, CREBBP, LIN28AP1, MSANTD1, SDK1, TMC6, ATP2A3, CD93, ZMIZ1, VWF, DHFR2, AKNA,
HDAC4, MLLT6, RCSD1, NLRC5, NR2E1, TET3, NCKAP1L, TSHZ2, FCGR2A, INSR, PLVAP, NMRK1, PCNX3, SLCO2B1, SLITRK2, ACP5, RALGDS, CLIP1, SPHAR, ADGRA2, JCAD, PCMTD1P1, CSF1R, SNX18, PLXND1,
CCDC88C, ITGB2, TYMP, SCAP, AC241585.1, LMNTD2, SLC23A2, LHFPL6, AC027682.1, DTX1, LRP5, MAST3, CLEC4GP1, OPLAH, HSPG2, IGHA1, TMEM140, SCAND3, SRCAP, ACHE, CEBPB, HTT, AOC3, HECTD4, HTRA3,
TECPR1, IL2RB, ARHGEF10L, FBXL7, MEF2D, LAMA2, KLF13, MARF1, SIGLEC1, TNFRSF14, RP11-65E22.2, SLC22A20P, CTC1, UNC5B, RAPGEF1, SIK2, C1QC, DYRK1A, HINT3, TRRAP, AP2A1, PTGER4, ITGAL, PEX16, MEGF6,
MTND3P4, MAPK9, TMC8, ANKS1A, RP11-99E15.3, VEGFB, SGSH, NOTCH1, PREX1, ACTR1B, SH2B1, SETD1B, RP11-206P5.2, SLC9A3P1, LRFN5, CYTH4, LDLRAD4, SARM1, PCDH17, LZTR1, XYLT1, NONOP2, C1QTNF1, CTD-2533K21.3, CTD-2192J16.24,
HDAC5, ADCY9, ZNF75A, GARRE1, MOS, PER1, SUN2, MXD4, RP11-401E5.2, D2HGDH, RXRA, WDR24, MAFB, CRISPLD2, LIMD1, RP11-735A19.2, TNS2, ADAMTS10, ZNF710, GIGYF1, ALG1L3P, PCMTD1P2, CACFD1, SEMA5A, SYNPO,
NXT1P1, ACTG2, FYCO1, MYO1G, PGAM5P1, FERMT3, NISCH, FOXK1, PKD1P1, FOXN3P1, DOCK8, MNT, SOX14, NKX2-2, CD22, WFS1, ADAMTS2, MON1B, ZFHX3, AKAP13, H6PD, LPO, SLC38A12, TBC1D9B, ZEB2,
EP300, SEPTIN3, RBM14-RBM4, DOCK6, ERN1, TTYH3, RASGRP2, AMBRA1, GGA2, OBSCN, AFF1, CD4, SLC15A3, SNED1, C10orf71, CLEC16A, DLL1, GPC6, H2BP1, AMIGO3, WDFY4, KDM2B, LASP1NB, PTK2B, CICP14,
WDR13, ARHGAP9, C6orf89, BCL11B, HIVEP3, LAMB2, PRAMEF12, TEP1, ZC3H12D, MTCO3P11, BRAF, RFPL2, POM121L1P, PDPK1, ZNF317P1, FBXL14, EMILIN2, CBL, CORO1A, TMEM204, AKAP6, CTIF, RGL4, ANKRD13D, SIAE,
TNRC18, IRF8, AC127070.1, TBC1D10C, NHSL2, CYBC1, ADCY7, ARHGAP4, LIMD2, GSE1, WDTC1, KDM2A, SH3TC1, TLE3, MMP9, ESCO1, SH2D3C, COL15A1, SHANK3, PCGF3, CHRNB1, NLRC3, TNFRSF1A, PLXNB2, MAPK10,
PPARA, TBC1D22A, CARD11, SF1, PIGL, USP20, SYNGAP1, ANKRD44, RAB11FIP3, NACAD, DMRTC2, ZZEF1, AC098831.4, FAM20C, PRKD2, HUWE1, ITGA11, SLC35E2B, RP11-307N16.6, ARID1A, ARVCF, TMEM150C, FMNL3, SLC35C1, TAGAP

Transcription factor: FOXN3 (forkhead box N3)
